Organism: Homo sapiens
Source: Enrichr library Achilles fitness
Set type: genes whose shRNA knockdown changes the fitness of a cancer cell line more than in other lines
Resource: http://www.broadinstitute.org/achilles

Fitness increased (162):
ACBD3, ACO2, ACRBP, ACTRT3, ADCYAP1R1, ADORA1, ADSL, AGBL3, AHCYL1, ANAPC5, AP2M1, ARID1A, ASGR1, AUP1, AXIN2, BBOX1, BCL2L13, BIRC2, C11orf24, CASP8AP2, CD248, CDA, CELA2B, CELSR1, CENPF,
CHAF1A, CHRNA4, COQ8A, CYBA, DDX46, DHH, DHPS, DNASE1L2, DPP7, DRG2, EFHD1, EIF2B3, EIF3F, ENO1, FCER1A, FDPS, FIP1L1, FNTA, FXYD7, FZD9, GATM, GPBAR1, GPR19, GRIN3A, GTF2IRD1,
GUK1, HCFC2, HCN3, HSPA8, IFI16, ING2, IRF2BPL, IRF6, ITGA9, KAT6A, KLRC3, KMT2A, MAP3K21, MAP3K8, MAX, MDM4, MED1, MED14, METTL14, MLEC, MRGPRF, MRPL38, MXD3, MYL12A, MYL12B,
MYO18A, NAAA, NDUFS1, NMBR, NPTN, NR5A1, NUP205, NUP214, NXF1, OR2T4, PBX1, PCSK6, PDK2, PI4KAP2, PIN1P1, PMM1, PMPCB, PNPT1, POP7, POU4F3, PPP1R15B, PRKCZ, PRPF38B, PRPF6, PSMB5,
PSMD2, PSMD7, PSME1, PTPN7, RASGRP2, RBBP4, RBM10, RBM15, RBM17, RCSD1, RGL4, RNASEH2A, RNF130, RNF138, RNF149, ROCK2, RPA2, RPL5, RPP25, RPS15, RPS6, RPS8, SEM1, SF3B4, SFXN1,
SHC4, SLA2, SLC16A5, SLC17A7, SLC18B1, SLC30A9, SMARCA4, SMARCE1, SMU1, SNRPC, SNRPD1, SNW1, SRPRB, SRSF3, SSBP4, STK3, SUZ12, TAF10, TAF2, TAF8, TBC1D2B, TBL3, TIAM1, TPCN2, TRRAP,
U2SURP, UBE2I, UGT2B15, WNK1, ZNF16, ZNF20, ZNF213, ZNF227, ZNF345, ZNF625-ZNF20, ZNF773, ZSCAN10

Fitness decreased (116):
- ABHD14A (abhydrolase domain containing 14A)
- ADH6 (alcohol dehydrogenase 6 (class V))
- ADIPOR2 (adiponectin receptor 2)
- AGAP6 (ArfGAP with GTPase domain, ankyrin repeat and PH domain 6)
- AGTR1 (angiotensin II receptor type 1)
- AJAP1 (adherens junctions associated protein 1)
- ALDH1A1 (aldehyde dehydrogenase 1 family member A1)
- ALDH7A1 (aldehyde dehydrogenase 7 family member A1)
- ANAPC2 (anaphase promoting complex subunit 2)
- ANP32E (acidic nuclear phosphoprotein 32 family member E)
- ANXA8 (annexin A8)
- ANXA8L1 (annexin A8 like 1)
- APOC3 (apolipoprotein C3)
- APPBP2 (amyloid beta precursor protein binding protein 2)
- ARFGAP3 (ARF GTPase activating protein 3)
- ATP11A (ATPase phospholipid transporting 11A)
- BAG6 (BAG cochaperone 6)
- BCL7C (BAF chromatin remodeling complex subunit BCL7C)
- BIRC8 (baculoviral IAP repeat containing 8)
- CCT2 (chaperonin containing TCP1 subunit 2)
- CD200R1 (CD200 receptor 1)
- CDK2 (cyclin dependent kinase 2)
- CHFR (checkpoint with forkhead and ring finger domains)
- CHRNB2 (cholinergic receptor nicotinic beta 2 subunit)
- CHST10 (carbohydrate sulfotransferase 10)
- CHUK (component of inhibitor of nuclear factor kappa B kinase complex)
- CIB4 (calcium and integrin binding family member 4)
- COL4A2 (collagen type IV alpha 2 chain)
- CPA4 (carboxypeptidase A4)
- CRYBB2 (crystallin beta B2)
- CSF1 (colony stimulating factor 1)
- CSTB (cystatin B)
- CTPS2 (CTP synthase 2)
- CYP24A1 (cytochrome P450 family 24 subfamily A member 1)
- CYP26A1 (cytochrome P450 family 26 subfamily A member 1)
- DCP1B (decapping mRNA 1B)
- DNAI7 (dynein axonemal intermediate chain 7)
- DNAJB4 (DnaJ heat shock protein family (Hsp40) member B4)
- DRP2 (dystrophin related protein 2)
- E2F3 (E2F transcription factor 3)
- EDN1 (endothelin 1)
- EED (embryonic ectoderm development)
- ENPP2 (ectonucleotide pyrophosphatase/phosphodiesterase 2)
- ERCC6 (ERCC excision repair 6, chromatin remodeling factor)
- F11R (F11 receptor)
- FABP1 (fatty acid binding protein 1)
- FGD1 (FYVE, RhoGEF and PH domain containing 1)
- FREM1 (FRAS1 related extracellular matrix 1)
- FRK (fyn related Src family tyrosine kinase)
- G2E3 (G2/M-phase specific E3 ubiquitin protein ligase)
- GAD2 (glutamate decarboxylase 2)
- GCM1 (GCM transcription factor 1)
- GRIN2A (glutamate ionotropic receptor NMDA type subunit 2A)
- H2AC6 (H2A clustered histone 6)
- H2BW2 (H2B.W histone 2)
- HMGCS1 (3-hydroxy-3-methylglutaryl-CoA synthase 1)
- HOXC8 (homeobox C8)
- HYAL1 (hyaluronidase 1)
- IARS2 (isoleucyl-tRNA synthetase 2, mitochondrial)
- JOSD1 (Josephin domain containing 1)
- KCNH8 (potassium voltage-gated channel subfamily H member 8)
- KRT3 (keratin 3)
- LOC390877 (adenylate kinase isoenzyme 1-like)
- LPAR3 (lysophosphatidic acid receptor 3)
- LPAR4 (lysophosphatidic acid receptor 4)
- LRRFIP2 (LRR binding FLII interacting protein 2)
- MAN1A2 (mannosidase alpha class 1A member 2)
- MBD3 (methyl-CpG binding domain protein 3)
- MIF (macrophage migration inhibitory factor)
- MUC7 (mucin 7, secreted)
- MYEF2 (myelin expression factor 2)
- NCBP3 (nuclear cap binding subunit 3)
- NES (nestin)
- NOP16 (NOP16 nucleolar protein)
- NR0B2 (nuclear receptor subfamily 0 group B member 2)
- OR52W1 (olfactory receptor family 52 subfamily W member 1)
- OSTM1 (osteoclastogenesis associated transmembrane protein 1)
- PAK2 (p21 (RAC1) activated kinase 2)
- PARP8 (poly(ADP-ribose) polymerase family member 8)
- PIP4K2C (phosphatidylinositol-5-phosphate 4-kinase type 2 gamma)
- PIR (pirin)
- PLA2G6 (phospholipase A2 group VI)
- PLCB3 (phospholipase C beta 3)
- POLM (DNA polymerase mu)
- POU2F3 (POU class 2 homeobox 3)
- PTGFR (prostaglandin F receptor)
- PYROXD1 (pyridine nucleotide-disulphide oxidoreductase domain 1)
- RAB36 (RAB36, member RAS oncogene family)
- RARRES1 (retinoic acid receptor responder 1)
- RBBP7 (RB binding protein 7, chromatin remodeling factor)
- RGS4 (regulator of G protein signaling 4)
- RHO (rhodopsin)
- RNPEP (arginyl aminopeptidase)
- SGPL1 (sphingosine-1-phosphate lyase 1)
- SH3TC1 (SH3 domain and tetratricopeptide repeats 1)
- SLC10A6 (solute carrier family 10 member 6)
- SLC25A12 (solute carrier family 25 member 12)
- SLC37A1 (solute carrier family 37 member 1)
- ST8SIA1 (ST8 alpha-N-acetyl-neuraminide alpha-2,8-sialyltransferase 1)
- STARD8 (StAR related lipid transfer domain containing 8)
- STX12 (syntaxin 12)
- STX19 (syntaxin 19)
- TBC1D9B (TBC1 domain family member 9B)
- TEAD2 (TEA domain transcription factor 2)
- TECTA (tectorin alpha)
- TFAP4 (transcription factor AP-4)
- TONSL (tonsoku like, DNA repair protein)
- TSHZ3 (teashirt zinc finger homeobox 3)
- TWNK (twinkle mtDNA helicase)
- UMODL1 (uromodulin like 1)
- USP21 (ubiquitin specific peptidase 21)
- USP5 (ubiquitin specific peptidase 5)
- VTA1 (vesicle trafficking 1)
- ZNF514 (zinc finger protein 514)
- ZNF737 (zinc finger protein 737)
- ZNF91 (zinc finger protein 91)

Gene set: KALS1-central nervous system
